Organism: Homo sapiens
Source: Enrichr library Rummagene signatures
Set type: gene sets mined from supplementary tables of open-access papers
Resource: https://rummagene.com/

Labelled down (1481):
ADGRL1, EEF1G, PTGER2, TIMM23B, PCK1, PSME3, OSGIN1, JDP2, ALDOA, H4C1, RPL14, SLC25A5, LILRA6, SIN3A, PAX8, MRPS35, CHCHD2, SLC25A28, CGB2, GFRAL, AGXT2, CACNA1G, KRT72, MYZAP, MAB21L2,
ZNF562, CDH16, EMC6, GHITM, TRIM6, ABCB1, CHUK, HRC, UCHL1, CELA3A, KLK1, PLIN5, TBX5, IFT88, AGPAT1, SLC22A13, CHCHD2P9, FKBP7, BAG1, ABTB1, ACACB, FSCN3, ZG16, ATP5MC3, AGXT,
LIMK2, IL18BP, HDAC1, PPP2CA, SPINT1, MTHFS, RIDA, MAL, HNRNPCL2, LLGL2, SSPN, TNNC1, JKAMP, PRPSAP1, SNAPC5, SMIM29, HES7, PIBF1, UBB, SFTA2, UBE2E2, DIRAS1, PTPRO, STON1, GPN3,
KATNA1, ACAA1, GAS1, SLC17A2, DUSP6, WASHC2A, GLUD1, TDRD3, GGT5, BOK, TAPBP, COX7A2P2, TAF6, HMGCS2, CLASP2, DDX47, UQCRC2, KIFBP, C1QTNF6, AKR7L, SYBU, SNX6, SDR39U1, SARAF, AMN,
LILRA3, ADAMTS10, SIRPB1, EHD3, ATP5F1C, UGT2B28, RIMBP2, HJV, HCFC1R1, ATXN2L, MYOZ1, PAX7, SULT1A1, EIF5AL1, UPK1A, HEBP1, MINDY3, BCLAF1, MICU2, CMC1, PLIN4, ACADM, CITED2, RNF180, NR2F2,
CCNC, HSP90AB3P, MKRN2, NPRL2, LY6G6C, HSPB1, SFT2D1, CCDC70, SUDS3, MTERF1, STARD10, SYN2, SULT1A2, BRD2, RAB5C, NEFL, CLYBL, WTIP, SBDS, WDR1, CHMP5, H4C11, ERG28, PRDM15, SDHB,
TACO1, ARTN, LACTB2, MED30, PPP4R4, CAND2, DLD, SLBP, LILRA4, SPINT2, INA, ZNRF2, SERINC1, GLTP, LRP3, DMTN, ACSM2B, GDI2, SLC13A1, ZGLP1, ZNF750, MMP7, NFATC4, SULT1A4, PCCB,
TPMT, ATP5F1B, KLHDC2, SMPD1, CKM, SAT2, PI16, CAV1, UBE2E3, FXYD2, PARP3, MORN4, TM7SF2, PRR15, H4C4, RUNX2, PEX19, KXD1, DCTN2, UTP23, ST3GAL4, SSBP4, NKD2, IGLL1, SIGLEC6,
ARL9, KRTAP10-5, ACAA2, TOM1L1, RERG, CHAC2, ZNG1E, EFHD1, TMEM255A, GYG1, ACKR5, XPNPEP2, TACC2, LXN, PPA1, LDB3, TACSTD2, LAMP2, DHRS4L2, POLR2M, CDK4, HSPB7, GNPDA1, PEMT, ARCN1,
ALDH4A1, GTF2IRD1, NIPSNAP3B, CRYAA, MANBAL, PDZK1, RHOC, DAZ3, FUCA1, PGD, ZDHHC4, B4GALNT1, LEPROT, COMMD8, TNS2, CYP4A11, ESD, ERP27, LTB4R, ZNF384, EDAR, DDR1, CCT2, GRTP1, ARL6IP6,
NARS1, MAX, POLR2I, CGB1, OMP, PRKCSH, PSG4, ERGIC3, SPAG16, PTGER1, HACD3, LILRA2, CLEC3B, CGRRF1, GET3, CTBS, KRTAP10-6, CAMTA2, TGFB2, NQO1, ABHD14A, CEACAM1, FAM216A, ALDOB, ATP5PO,
SMAD3, AKR7A3, ANKRD2, RPN2, DMAC2L, SPTB, SERPINA3, ALDH3B1, PDE4DIP, GDE1, PGM1, BTBD1, EIF4G2, SOWAHA, APCDD1, CYS1, LIPC, SULT1A3, OR51T1, KLHDC3, CYB5A, COMMD3, MRPS31, BICDL1, INCA1,
NRG1, DECR1, SH3YL1, CGB7, DHRS4L1, FAM162B, RTN4, ITFG1, TPO, UBE2D3, ZNF688, ATPAF2, SRGN, FOXN4, DNASE1L3, KANSL1L, EAPP, TMEM14B, EIF5A, H4C14, PHB1, SCRN1, MCCC1, GPR3, APOA1,
MARCHF2, GTF2A2, ATRAID, HPRT1, SMIM14, WASHC2C, BACH1, TJP2, MPIG6B, PSG9, AFAP1L1, GLS, SELENOF, NSMCE2, RDH11, TECR, FIG4, GFM2, UNC119, NAAA, REEP6, PLEKHG5, UNC50, DYRK3, SNRPC,
DNAJB5, DACH1, ISCU, FCGR2B, ZNF558, MOB1A, NEDD8, PTGS1, GC, NBEAL1, CDK5R2, SLC26A11, COL7A1, ARMC10, GSTM1, SUCLA2, MRPL33, IL33R, ALDH7A1, MAT2B, GKN1, RBM47, XRCC1, RBP4, EIF3M,
AP2A1, ARF4, SLC27A6, PNP, PPP1R14D, SLC38A12, CAPN3, SPATA22, RBBP7, UGT2B17, H4C8, FTL, ZNF561, HADH, PLIN3, ENDOG, AGO1, VTN, REXO2, SUCNR1, MARK3, ASGR2, GSTM5, FGL2, TRMT10A,
PCP4L1, HAL, SMARCD3, ZNF580, TMCC1, ZNF569, DAZ2, COL4A5, C1QBP, UQCRC1, CERS2, ALG5, NUTM2B, IGFBP2, RPS12, KRTAP19-1, PDHA1, SLC22A1, AKR7A2, CCDC160, PKHD1L1, TIPE3, CTSA, B3GALNT1, SELENBP1,
TFB1M, SLC25A3, LAPTM4A, KCNMB4, PRKD2, MRPL16, TLE2, CDC42EP3, IQCH, LY6H, TCP1, ATP1B3, JRK, CLDN9, MCEE, ADGRL4, GPT2, HACD1, GCAT, CIRBP, GYPC, COX7A2, CCN4, NPM2, MYOM1,
DNASE1, PCDHA5, NOX4, NUTM2F, TSFM, MBIP, TXNDC9, SGK1, COPRS, ASB9, PPIP5K1, APOD, PIGH, GOT1, MRPL43, KLHDC1, DHDH, CANX, SNX5, RAB18, PPP2R2A, NPY5R, BRWD1, MRPS12, SLC17A3,
KLHL33, MATCAP2, DUSP15, SNX2, ATP6V1D, PLRG1, PITPNC1, H4C6, TXNDC12, MIEF2, CAPZA2, OGG1, EIF3E, ASB8, PDLIM2, MSH5, GABBR1, ZNG1B, IQCN, FXYD1, CA2, FAM181B, SEMG2, GGH, BCOR,
AP1M2, TTYH2, WFDC1, ATP6AP1, DOHH, CMTM8, ANKMY2, SLC26A6, YBX1, NAA20, PANX2, SYNGR1, STX18, MDH2, FAAH, CD59, AKR1A1, MRPS25, SLC6A18, OSR1, CDS1, MNAT1, TIMM23, DPY19L3, FAM171A1,
LMTK3, METTL23, SPG11, ATP5PF, TMEM59, HOGA1, ACSM3, APLP1, CCN2, YIPF4, HSPA8, H4C9, PEX13, RPS4X, FKBP2, SPIC, INPP5A, BTF3, PLD1, MEPCE, HAT1, COPS5, PDCD2L, IMPDH1, CCNT2,
TMEM231, SMIM19, ECHDC1, TMEM63B, COL18A1, MEIS2, CD164, RNF214, TSPAN3, ERICH4, HSD11B2, LAPTM4B, NGRN, LSM1, STOML2, TOMM70, EEF1B2, SAMSN1, YWHAB, SLC25A29, ALOX5, IGFBP7, NEFH, IDH3A, IL2RG,
ZC3H14, TMEM150A, FAABTP, MAP6, ACSM2A, SUCLG1, UGT2B11, LHX6, CCNDBP1, CSPG5, YIF1A, PSMG1, ASL, UQCRHL, GPHRA, NDUFAF4, EVL, CNPY3, RPA2, DR1, ZNF652, TYMS, SRSF10, ACY3, SULF1,
MOSPD3, PBLD, ZBTB16, USP42, WSCD2, IRGM, AIF1, RNASE1, WAS, HAND1, ACTR10, SDHD, ETFA, FOXJ1, TLE5, TMPRSS4, UQCRH, NTMT1, RASD1, EIF1AY, DEGS2, MPP1, PIP5K1B, NUTM2G, ZC3H15,
PSG3, KRTAP10-2, GNG10, TXLNG, PEPD, CYP4F12, FAM43B, DNAAF9, CYP1B1, CCL2, ACY1, PPIF, RHCG, NOA1, GYPA, PSG7, HNRNPCL4, HECTD1, PSTK, SPAG11A, ANO10, ELP1, AZI2, ASPNAT, ATPAF1,
CTBP2, SUSD3, DDB1, ACSF2, PCSK1N, AGPAT2, UBA2, LANCL2, CRADD, RAMP1, MCRS1, ZNF205, H4C5, FOLR3, DDX1, MT1X, NUTM2D, DGKD, ADPRHL1, SYAP1, RAPSN, ATG13, OAT, INTS14, TMEM44,
ZNG1C, KCNH6, MPC2, LILRA1, ARHGEF3, GRIN2A, RTN3, ZNG1A, PLEKHJ1, G0S2, CMBL, DHRS4, DDX24, PAWR, GPR160, ASAH1, MRPS7, KCNJ15, LMBRD1, CTSH, COMMD10, MTURN, TSG101, KRT14, PPP1R18,
H4C12, KRTAP10-12, OR5AP2, ARPC4, SUMO1, PTPN6, OR5K3, H4C15, SYT2, OR2A42, BCL11A, LGMN, ANXA7, GGA1, RANBP3L, IP6K2, FRS2, TMEM45B, NUDCD2, WIPF3, DSN1, CBX3, ZNF521, MMP16, NTRK2,
SLC6A9, STON1-GTF2A1L, MFAP4, CREG1, ETS1, GPX3, MTMR14, DEFB128, RNF144A, PSMD14, MSRA, OLIG1, CYP4F11, LGALS3BP, INTS10, COQ8B, HDAC10, TSPAN1, DENND6B, GCLM, SPOCK2, ADI1, GOLGA4, TENT5B, PXMP2,
PLBD1, RARA, AGA, CGB5, PAX4, BLNK, FH, SLC4A1, FDPS, LCN2, IL4I1, FAM3A, CSHL1, FGFRL1, XRCC6, ME2, FOXJ3, HNF4A, CCL19, PRR15L, STAMBP, DNAJC25, GRHPR, HNRNPC, CCDC50,
DPP8, INTS13, MCPH1, ACOT13, TMX2, PGR, TM4SF1, PLA2R1, KRTAP10-9, SMARCC2, COX5A, COXFA4, ILF2, RELL2, OSR2, WFDC2, SKIC8, AIPL1, BBS2, SLC47A1, HIF3A, TMEM230, BRK1, KRTAP10-4, EMCN,
VSIG4, CTSV, STEAP1, TST, COBLL1, CYP4A22, CXCL12, CKS1B, SPPL2A, SAT1, CINP, HFM1, UBE2I, SLPI, ACBD4, ID1, TMC4, PICALM, ANKS1B, ACMSD, CIAO1, CYP2E1, TMEM14C, PSG8, MARCHF8,
SERPINA1, CPT1B, NAGS, ITM2B, SNRPN, ARMH4, CPSF6, SLC4A3, RPL32, MDH1, SCP2, ARL4D, PPCS, SKP1, EPHX2, LYPD6B, MAPK8, SRSF1, ZFYVE21, GATB, ZNF557, IKZF2, GSDME, MYO9A, RPL17,
P3H2, MYL3, MYO5A, GADD45A, CCT8, NUDT6, MRPS11, NHERF2, ATP6V0B, CBR1, ACOT1, NDUFA10, CATSPERD, CEACAM6, ZNF266, EMILIN1, GP2, SLC6A20, HYKK, AQP6, FOLR2, H4C16, PDXK, NDFIP1, SLC47A2,
NUTM2A, SPP1, IL5RA, PSMD11, CACNB4, VSTM2L, NAPRT, FABP6, TAS2R40, SLC25A4, LHB, DCN, PGRMC1, RPSA2, MAP7D2, CYC1, MPC1, ATP6V1E1, STAC, UBE2A, PLLP, GNPDA2, LDHB, PCCA, SGMS1,
SDHAF3, S100A9, BST1, SMIM15, CNBP, NCOA1, STAU1, RFX2, NAV2, SH2B1, LILRB1, KRT7, UQCRFS1, STEAP1B, PTGER3, OR2T6, CHMP2B, RPSA, TPD52L1, PHYHD1, CGB3, GTF2H2, RAD54L, PTGES, AQP11,
SPCS1, DAZ4, PPHLN1, SERAC1, DAZL, GSTM3, ACAT1, PLEKHA4, GLUD2, HOXC4, C1GALT1C1, TMBIM4, SCPEP1, NDUFB6, BECN1, SH2D2A, ALB, CPNE2, METAP2, NUTM2E, ESAM, HGS, ZNF582, BAMBI, MYL12A,
KCNK13, LILRB5, CHGB, LRRC3B, CLNS1A, NDUFB5, ACTR1A, DAZ1, MRPL3, MARCHF5, NSUN5P2, CD163, TEF, NHSL3, ASRGL1, TLK2, HGD, ART3, TYRO3, ZDHHC16, CLCN7, ALDH6A1, RABL2A, PPFIBP2, CEACAM7,
ENPP5, INTS8, SPATS1, SLC25A33, HSP90AB1, GYPB, FOLH1, SHMT1, EGF, PSMB8, STAT6, KL, CMTM3, UGT2B15, DAZAP2, GMPR, PLPP3, PRDX1, REG4, MDFI, ATAD2, KRTAP10-1, UBE2G1, SDSL, MINDY1,
CHAC1, EGR3, CLCNKB, ZFTRAF1, TTC36, PIR, AMBP, ZC4H2, ANKRD9, PPP1CA, LOXL1, SPN, MASP1, TMEM106C, H4C3, GABARAPL2, LZTFL1, FOLH1B, MAGEB1, COASY, GBE1, GTF2H2C, KRTAP1-3, CEP295, SERPINE1,
TMEM8B, NDUFA11, ARPC2, MST1, BCAM, CYP19A1, KCNE5, UTP4, PEX2, IARS2, ALDH2, DPP6, CRLF1, TMEM14EP, LMX1B, TMEM176B, FOXC1, HIBADH, TNFSF13, KRTAP10-8, SMIM11, DMD, MRPS28, CIZ1, GLRA2,
SLC25A39, RHBDD2, TMEM115, LAMTOR3, ST7, ANXA9, PCK2, FOLR1, ALOX5AP, GYPE, PCBP2, ZFPM1, CD9, EVPL, PRDM14, GP6, ELK3, SUCLG2, GSTM4, GPNMB, TMEM222, UXT, AKIRIN2, GMPR2, MYO1D,
LYPLA1, TSPAN2, COL4A3, CAMK2G, MRPL15, RHOT1, ABI1, TDRD7, ELOB, CTSL, KTN1, ATP2A1, SHH, NDUFB2, TMEM68, PCBP3, EIF4A3, PCBD1, RCN2, NDEL1, TMEM33, NOS1AP, AIG1, AHCY, CSDC2,
CLDN6, MMADHC, GTF2A1, KYNU, COPS2, MGP, CCT7, BCKDHB, ACOT11, TMA7, TMEM174, UGT2B7, BMF, CNR1, ABCG4, CELF6, TREH, NHLRC4, KRTAP10-3, UQCRFS1P1, METTL5, KRTAP1-5, KCNK16, GALNT18, PFKFB1,
PCMT1, VEGFC, HNRNPCL1, NDN, SLC27A2, HDGF, XPO1, UBAC2, FBLN1, MRPS15, PRELP, LEF1, AKIRIN1, DPM1, UGT2A1, MFAP3L, PALS1, KRT32, TFEB, SLC5A3, MTX1, NSUN5, DMAC2, CDH23, SDHC,
ZNHIT3, UBE2R2, CLU, FCGR2A, PEX7, MTCH2, EPM2A, SLC22A6, PPA2, ALDH16A1, FOS, HTR3A, HOMEZ, DGLUCY, MCUR1, AIMP2, HSD17B4, ATAD1, CADM1, SGCB, SLC44A1, P4HTM, PROM2, POU6F2, ZNF276,
ZNG1F, CCR9, KLHDC7A, RREB1, RBM20, NOL6, FLRT2, POLDIP3, RUFY1, ASIC3, FYN, GPHRB, SUN5, DYRK2, AMMECR1, SIRPG, SMYD1, RAF1, NDUFV2, TMEM178A, ITGB3, PTPRS, FMOD, CD33, PDSS1,
DUSP12, SLC7A7, MAGEB2, RCAN1, ALDH8A1, CLDN10, PLCZ1, C1QTNF3, RABL2B, GH2, SP1, MMAB, KRTAP1-4, NIPSNAP3A, UGT2B10, SNURF, CCNK, FOXD1, IP6K3, SLC34A1, DNAJC25-GNG10, ESRRG, AUH, SPNS2, KIF9,
PPP2R2B, RBM18, CD34, GH1, PEBP4, TBXA2R, CRB3, CYP17A1, CKB, ASAP2, METTL9, CIAO2A, PRKCB, APOE, LAMTOR5, SMAGP, CDKL2, NSD1, FOXJ2, SNX3, FUOM, RAMP2, PKP4, H4C13, ITPRIPL1,
PRDX3, MAGEB4, ROBO1, IL27RA, DIPK1B, ITM2C, CYP4F2, TMA7B, PODXL, ACSL5, SOX6, THOC7, ZNF503, DCXR, WWTR1, KRTAP10-10, PHOSPHO1, OR2A1, RPUSD3, KRTAP10-11, CCNI, TSPAN6, GTF2H2C_2, RASGRP2, EIF4A2,
SZT2, MORF4L2, ZNF644, AZGP1, NKAPL, CYP4V2, CSH2, HOXC6, GNAS, CIBAR1, SPG21, DCAKD, CDIN1, POLR3B, EIF5, CSNK1A1, MYL12B, EMX1, TSTD1, ILK, FEZ2, PSG1, GNG12, CD14, EIF2B1,
ELP4, TTC9B, HOXD8, FCGR2C, KHK, ABLIM2, KCNH2, MEGF11, SMDT1, PRRG2, SLC6A5, TFB2M, MRPS23, CEACAM5, REG3G, ARF3, WWC1, SLC24A4, MYADM, PSMD6, RNH1, IGLL5, PPP1R8, IFT22, PICK1,
POLL, KLK11, NCCRP1, CGB8, SCARF2, MRFAP1L1, SEMG1, PIGY, POSTN, APOM, CLTRN, DRC8, HMGB2, UBE2J1, DLEC1, FMO4, ASB13, CLOCK, EIF1AX, LILRB2, AGO2, MRFAP1, CELF3, NXPE2, TMSB15A,
HEXB, IL17RC, PSG6, TMEM14DP, CST6, ZBTB8B, GCOM1, NKX3-1, PRSS54, ALDH1B1, COL8A1, PTK2B, SAV1, PAIP1, ATP5F1A, POP4, ESPL1, SHMT2, H4C2, PTGDS, FAIM, SPOPL, DGKA, GSTO2, LRP8,
CRYL1, F2, GINM1, DLGAP3, TMCC2, NCKAP1, TXNL1, GPM6B, PLGRKT, SPRR1B, CSH1, ACBD5, HOXD10, PSMC4, OXA1L, MAPK8IP2, MAMSTR, CLPX, SLC5A10, RTCB, TMEM242, HSD17B11, RBM38, BACE2, RBP7,
YEATS4, KLHL22, TSGA10, NDUFAF3, ANXA11, GSTZ1, TIRAP, CTSC, GPR153, SLC22A8, ACP1, PCDHB5, SRSF5, TNFSF4, AOPEP, RPL36, PRR13, SLC25A11, ALAD, PSMA5, EIF3L, SSBP2, MST1L, VRK3, TCF21,
RGS7, PALM, DHRS7, ECHS1, NQO2, HSPA2, DEFB1, DEFB136, SH3BGRL, SKA2, FDFT1, PCP4, ATP23, PDHB, APOC2, REPIN1, TAMM41, PRLHR, GGACT, SSC5D, EIF3H, FAM149A, MTHFD1, UGT2B4, NIT2,
MT2A, KGD4, CRY2, HOXB9, NDFIP2, EDARADD, RBFA, ACOT2, OR10G2, KRTAP1-1, SPAG11B, PPM1B, CLCNKA, MCRIP1, BTG1, BIN1, CASZ1, CCL21, SIX2, CELA3B, TCIM, PDZK1P1, PIGQ, BACE1, ANAPC5,
IMMP2L, NCAN, JPH4, NAE1, UBE2D1, PTCD3

Gene list: PMC3412851-pone.0042377.s012.xls-104T Vs 104N down-Unnamed 11
Study: PMC3412851
